microphthalmia
Xenopus laevis, Alliance of Genome Resources disease annotations

An eye disease where one or both eyeballs are abnormally small.

Identifier: DOID:10629
Synonyms: anophthalmia/microphthalmia; microphthalmos
Parent terms: is a eye disease; is a Eye Abnormalities
Child terms with annotated genes: nanophthalmos (5); optic disc anomalies with retinal and/or macular dystrophy (2); syndromic microphthalmia (24); isolated microphthalmia (12); frontonasal dysplasia 3 (2); cataract 40 (2); chondrodysplasia with platyspondyly, distinctive brachydactyly, hydrocephaly, and microphthalmia (1)
Evidence codes: IEA electronic annotation

Associated genes (17):
- smg9.S (SMG9 nonsense mediated mRNA decay factor S homeolog): implicated via orthology, IEA based on SMG9 (Hsa)
- disp1.S (dispatched RND transporter family member 1 S homeolog): implicated via orthology, IEA based on DISP1 (Hsa)
- mfrp.L (membrane frizzled-related protein L homeolog): implicated via orthology, IEA based on MFRP (Hsa)
- pax6.L (paired box 6 L homeolog): implicated via orthology, IEA based on PAX6 (Hsa)
- smchd1.S (structural maintenance of chromosomes flexible hinge domain containing 1 S homeolog): implicated via orthology, IEA based on SMCHD1 (Hsa)
- adamts18.S (ADAM metallopeptidase with thrombospondin type 1 motif 18 S homeolog): implicated via orthology, IEA based on ADAMTS18 (Hsa)
- lrp5.L (LDL receptor related protein 5 L homeolog): implicated via orthology, IEA based on LRP5 (Hsa)
- smchd1.L (structural maintenance of chromosomes flexible hinge domain containing 1 L homeolog): implicated via orthology, IEA based on SMCHD1 (Hsa)
- mitf.S (melanocyte inducing transcription factor S homeolog): implicated via orthology, IEA based on MITF (Hsa)
- hccs.S (holocytochrome c synthase S homeolog): implicated via orthology, IEA based on HCCS (Hsa)
- gja1.S (gap junction protein alpha 1 S homeolog): implicated via orthology, IEA based on GJA1 (Hsa)
- hccs.L (holocytochrome c synthase L homeolog): implicated via orthology, IEA based on HCCS (Hsa)
- gja1.L (gap junction protein alpha 1 L homeolog): implicated via orthology, IEA based on GJA1 (Hsa)
- pax6.S (paired box 6 S homeolog): implicated via orthology, IEA based on PAX6 (Hsa)
- mitf.L (melanocyte inducing transcription factor L homeolog): implicated via orthology, IEA based on MITF (Hsa)
- disp1.L (dispatched RND transporter family member 1 L homeolog): implicated via orthology, IEA based on DISP1 (Hsa)
- adamts18.L (ADAM metallopeptidase with thrombospondin type 1 motif 18 L homeolog): implicated via orthology, IEA based on ADAMTS18 (Hsa)

Further genes annotated to more specific terms (42):
- sox2.L (SRY-box 2 L homeolog)
- tmem98.L (transmembrane protein 98 L homeolog)
- gdf6.S (growth differentiation factor 6 S homeolog)
- stra6.S (signaling receptor and transporter of retinol STRA6 S homeolog)
- rarb.S (retinoic acid receptor beta S homeolog)
- prss56.S (serine protease 56 S homeolog)
- mab21l2.L (mab-21-like 2 L homeolog)
- myrf.L (myelin regulatory factor L homeolog)
- aldh1a3.S (aldehyde dehydrogenase 1 family member A3 S homeolog)
- hdac6.L (histone deacetylase 6 L homeolog)
- alx1.S (ALX homeobox 1 S homeolog)
- rarb.L (retinoic acid receptor beta L homeolog)
- vax1.S (ventral anterior homeobox 1 S homeolog)
- nhs.S (NHS actin remodeling regulator S homeolog)
- mab21l2.S (mab-21-like 2 S homeolog)
- otx2.L (orthodenticle homeobox 2 L homeolog)
- nhs.L (NHS actin remodeling regulator L homeolog)
- gdf6.L (growth differentiation factor 6 L homeolog)
- otx2.S (orthodenticle homeobox 2 S homeolog)
- six6.L (SIX homeobox 6 L homeolog)
- vax1.L (ventral anterior homeobox 1 L homeolog)
- aldh1a3.L (aldehyde dehydrogenase 1 family member A3 L homeolog)
- bcor.L (BCL6 corepressor L homeolog)
- gdf3.S (growth differentiation factor 3 S homeolog)
- rax.L (retina and anterior neural fold homeobox L homeolog)
- hmgb3.S (high mobility group box 3 S homeolog)
- bmp4.S (bone morphogenetic protein 4 S homeolog)
- naa10.L (N(alpha)-acetyltransferase 10, NatA catalytic subunit L homeolog)
- stra6.L (signaling receptor and transporter of retinol STRA6 L homeolog)
- bmp4.L (bone morphogenetic protein 4 L homeolog)
- prss56.L (serine protease 56 L homeolog)
- tmem98.S (transmembrane protein 98 S homeolog)
- vsx2.L (visual system homeobox 2 L homeolog)
- sox2.S (SRY-box 2 S homeolog)
- six6.S (SIX homeobox 6 S homeolog)
- myrf.S (myelin regulatory factor S homeolog)
- vsx2.S (visual system homeobox 2 S homeolog)
- naa10.S (N(alpha)-acetyltransferase 10, NatA catalytic subunit S homeolog)
- rax.S (retina and anterior neural fold homeobox S homeolog)
- hmgb3.L (high mobility group box 3 L homeolog)
- bcor.S (BCL6 corepressor S homeolog)
- alx1.L (ALX homeobox 1 L homeolog)
